RERE human tf ARCHS4 coexpression
Homo sapiens, Enrichr library ARCHS4 TFs Coexp

Set type: genes whose expression correlates most with the named gene across public RNA-seq samples
Resource: http://amp.pharm.mssm.edu/archs4

Genes (299):
AC005077.14, AC130709.1, ACAP3, ACIN1, ACKR5, ACP3, ACSBG2, ACTL7A, ACTL7B, ACTRT2, ADD1, ADGRL1, AFF1, AKAP1, AL121578.7, ALMS1, ANKRD13B, ANKRD53, AP2A1, AR, ARHGAP35, ARID1A, ATN1, ATXN2L, BAZ2A,
BOD1L2, BPIFA3, BRD2, BRPF3, BTBD2, C10orf62, C16orf82, C20orf141, C22orf46P, C3orf22, C9orf152, CACNA1B, CALCOCO1, CAMTA2, CASZ1, CBY2, CCDC136, CCDC185, CCDC187, CCDC188, CCDC9, CCNY, CDC42BPB, CDK11A, CFAP144P1,
CHD3, CHD5, CIC, CICP14, CLSTN1, CMIP, CRAMP1, CREBBP, CSNK1G2, DAB2IP, DDX17, DISP3, DNAJB8, DNAJC4, DOP1B, DRICH1, ELOA2, EP300, EVX2, FAM187B, FAM238B, FBRS, FBRSL1, FNDC8, FOXP4,
GARIN1B, GARIN3, GARIN4, GARIN5B, GARIN6, GIGYF2, GIT1, GNB1, GOLGA2P6, GOLGA6B, GOLGA6C, GOLGA6D, GOLGA6L10, GOLGA6L17P, GOLGA6L2, GOLGA6L22, GOLGA6L3P, GOLGA6L5P, GOLGA6L6, GOLGA6L7, GOLGA8F, GRIK5, GTF2IP12, GTF2IP20, H1-7,
H1-9P, HDAC11, HECTD4, HLA-F, HLA-V, HOMER2P1, HOMER2P2, HOXB13, HSPA1L, IGSF9, IQSEC1, KDM2A, KDM4B, KDM6B, KIF2B, KLK2, KLK4, KMT2B, KMT2D, LELP1, LENG8, LMNTD2, LRCH4, LRRC37A4P, LTBP3,
MAML1, MAP7D1, MAPK3, MAPK8IP3, MARK2, MAST2, MBD6, MED25, MEGF8, MEX3B, MGRN1, MINK1, MLLT6, MROH5, MROH7, MS4A14, MTCL2, MYH7B, NCOR2, NFIC, NFIX, NISCH, NKX3-1, NPIPA1, NPIPB4,
NSUN4, NUMBL, ODF1, PACS1, PACS2, PBX2, PCNX3, PCSK4, PHF1, PHF12, PHF2, PIP5K1C, PKD1, PKD1P1, POU2AF1, PPP1R12C, PRM2, PRM3, PROCA1, PRR12, PRR30, PRR36, PRRC2A, PRRC2B, PTOV1,
PTPN23, RAI1, RALGDS, RARA, REXO1, RNF151, RNF44, RP11-100G15.12, RP11-1023L17.2, RP11-104H15.12, RP11-114H24.2, RP11-1212A22.1, RP11-1379J22.7, RP11-206L10.2, RP11-24M17.5, RP11-274B21.2, RP11-384K6.6, RP11-402G3.5, RP11-404K5.2, RP11-457D20.2, RP11-483E23.2, RP11-486O13.5, RP11-566K19.5, RP11-578F21.4, RP11-613H2.1,
RP11-848G14.5, RP11-958N24.1, RP11-974F13.5, RP11-98J23.1, RP5-860F19.8, RTP5, SBF1, SBK1, SCAF1, SEC16A, SETD1B, SF1, SGSM2, SIN3B, SIPA1L3, SKI, SLC35E2B, SLC45A3, SLC6A10P, SLC9A1, SLFNL1, SMCP, SMKR1, SNRNP70, SORBS3,
SOX30, SPACA4, SPATA20, SPATA3, SPATA31A1, SPATA31C2, SPATA31D5P, SPATA31E1, SPATA31F1, SPATA32, SPATC1, SPDYE10, SPEM1, SPEM2, SPON2, SPPL2C, SPTAN1, SPTBN2, SRCAP, SREBF2, SRRM2, SRRM5, STPG3, STRN4, SYNGAP1,
TAOK2, TBATA, TBC1D28, TBC1D29P, TBC1D3G, TCF20, TCP11, TESK1, TEX44, TLE5, TMCO5A, TMEM191B, TMEM191C, TMEM63B, TMEM94, TNP1, TNP2, TNRC18, TOM1L2, TPPP2, TRIM17, TSC2, TSKS, TSSK1B, TSSK2,
TSSK6, TTLL8, TXNDC2, UBL4B, UBQLN3, ULK1, VN1R32P, WASH5P, WDTC1, WNK1, WNK2, YLPM1, ZBTB47, ZC3H7B, ZDHHC19, ZFAND3, ZMIZ2, ZMYND15, ZNF385B, ZNF513, ZNF609, ZNF646, ZSWIM8, ZSWIM9
